Organism: Caenorhabditis elegans
Source: Gene Ontology annotations
Aspect: molecular function
Evidence codes: IBA biological aspect of ancestor; IDA direct assay; IEA electronic annotation; IMP mutant phenotype; ISS sequence or structural similarity; NAS non-traceable author statement

Genes annotated directly (16):
- acox-1.1 (Acyl-coenzyme A oxidase acox-1.1): enables, IDA PMID:27551084
- acox-1.2 (Acyl-coenzyme A oxidase acox-1.2): enables, IDA PMID:27551084
- act-2 (Actin-2): enables, ISS PMID:16407404
- ced-4 (Cell death protein 4): enables, IDA PMID:11779177; IDA PMID:16208361; IDA PMID:9285582
- daf-2 (Insulin-like receptor subunit beta;Protein kinase domain-containing protein;receptor protein-tyrosine kinase): enables, IEA; ISS PMID:9252323
- dyf-5 (Serine/threonine-protein kinase dyf-5): enables, IEA; ISS PMID:17420466
- eat-6 (Sodium/potassium-transporting ATPase subunit alpha): enables, IEA; ISS PMID:8613772
- F46F11.1 (Inositol hexakisphosphate and diphosphoinositol-pentakisphosphate kinase): enables, ISS
- mbk-2 (Dual specificity tyrosine-phosphorylation-regulated kinase mbk-2): enables, IEA; ISS PMID:12967564
- mei-1 (Meiotic spindle formation protein mei-1): enables, IDA PMID:28783150; IEA
- pgk-1 (putative phosphoglycerate kinase): enables, ISS; IBA
- rtel-1 (Regulator of telomere elongation helicase 1 homolog): enables, IEA; ISS; IBA
- sax-1 (Serine/threonine-protein kinase sax-1): enables, IEA; ISS PMID:10982409
- serr-1 (Serine racemase): enables, IBA
- spas-1 (Spastin homolog): enables, NAS PMID:17531954; IMP PMID:18202664; IEA
- zen-4 (Kinesin-like protein): enables, IEA; ISS PMID:9693365

Genes annotated directly: enables, IEA (813):
lrk-1 mak-2 F22B3.8 dpy-27 asna-1 pik-1 C29F7.3 vha-13 F22F1.2 sca-1 atad-3 rcq-5 mig-15 C55C3.8 vab-8 smgl-2 C49C8.1 kin-14 efk-1 ears-1 orc-1 K11H12.9 Y43C5B.2 cdc-48.3 myo-2
rde-12 Y116A8C.38 C35E7.10 pmr-1 pps-1 F52C12.6 T25B9.4 sgk-1 Y38H6C.20 daf-11 smrc-1 ksr-2 hxk-2 mekk-3 Y39G8B.5 Y106G6D.4 Y53F4B.1 gcy-8 F38B6.4 gcy-18 csk-1 unc-82 F09A5.2 mac-1 C30F12.2
ddx-17 rars-1 pars-1 phkg-1 gakh-1 him-1 pgp-10 klp-6 M05D6.1 ctf-18 C25F9.4 glh-3 dnj-12 C34B2.3 abt-1 ttbk-3 F25B5.6 kin-20 btf-1 pak-2 ZK686.2 klp-18 mars-1 vab-1 F19B2.7
VY10G11R.1 C49C3.10 ppk-1 haf-4 Y43F8B.14 hum-4 F44E5.5 aars-1 chk-1 cdk-8 pgp-3 him-6 ZK938.3 zyg-8 kin-33 Y69E1A.3 K11C4.1 F41G3.5 jkk-1 let-23 gcy-13 cdc-48.1 mnk-1 F22H10.1 dkf-2
sad-1 Y52D5A.2 H20J04.4 pek-1 pgp-8 T05G5.5 comp-1 ttbk-2.1 C08F8.6 lin-2 tag-96 ttbk-5 C56G2.5 sars-1 rol-3 pms-2 wee-1.1 hpo-11 wht-1 T25B9.5 bmk-1 kin-24 mek-1 tars-1 dkf-1
ttbk-6 K08H2.5 abt-5 kin-15 cdk-11.2 ZK354.6 sams-1 ttbk-7 T21G5.1 spe-5 Y55F3BR.1 spe-6 mcm-7 madd-3 hsp-70 mog-1 pkn-1 F26A1.3 nipi-3 F54E12.2 hir-1 myo-1 fars-1 sel-5 abch-1
vwa-8 lig-1 panl-3 sma-5 mccc-1 mpk-1 F13E6.2 T26G10.1 frk-1 rad-54.L pink-1 Y69F12A.1 txt-2 thk-1 pat-4 hxk-1 nmy-1 F55F10.1 catp-3 plk-2 cst-2 osm-3 wnk-1 pfkb-1.1 ddx-15
C36B7.1 mapk-15 cdc-6 sams-3 msh-2 catp-4 tat-2 sek-4 tor-2 F09C12.2 mars-2 Y47G6A.13 F32B5.1 cdk-1 klp-4 ksr-1 glh-2 T26E3.7 pars-2 gcy-1 nmy-3 K02E10.7 xpd-1 trk-1 C25H3.1
unc-54 tat-3 R10D12.10 dcr-1 dars-1 ttbk-8.1 nath-10 C10G11.8 ikke-1 ire-1 Y47C4A.1 D2045.5 ckk-1 old-2 iars-1 mrp-7 F44B9.8 hum-10 nekl-2 C25F9.5 cin-4 haf-9 F23F1.5 ZK512.2 mix-1
kin-4 fars-2 guk-1 F23C8.8 spo-11 swsn-4 mca-2 abt-4 F57B9.3 F39F10.3 F57B9.8 skih-2 haf-8 hsp-60 yars-2 lin-18 mek-2 mvk-1 gcy-27 gskl-2 kin-3 C44C10.7 ddx-10 K04C1.5 gcy-15
cdk-14 R13H4.6 magu-3 prx-6 csb-1 vars-1 pgp-1 tlk-1 R11E3.1 snrp-200 ZK622.1 kin-34 rnt-1 msh-5 kin-32 gcy-7 polq-1 ZK177.2 tpk-1 hum-6 ymel-1 spe-55 mcm-2 gck-4 F26A1.4
cdk-7 pgp-12 cft-1 laf-1 dtmk-1 sucg-1 W02B12.12 glh-1 F19B2.5 T24H7.2 rha-2 sma-6 ZK507.1 gmps-1 aak-2 pch-2 ZK666.8 F59A3.8 cdc-48.2 kars-1 lars-2 mrp-2 pif-1 gsk-3 rskn-2
Y51B9A.9 odr-1 clpf-1 nmy-2 dlk-1 F55F8.2 C50F4.10 cam-1 cdk-9 ver-3 ddx-52 nars-2 nsf-1 spg-7 ooc-5 Y116A8C.24 hsp-3 pkg-2 cct-2 zoo-1 pfk-1.2 mcm-5 nekl-3 flor-1 F21F3.2
iars-2 unc-104 riok-2 mrp-6 kin-35 vps-15 T05A7.6 klp-20 C18H7.4 gcy-23 eif-4A3 ttbk-8.2 C09D4.3 F33D11.10 drh-1 B0511.6 rars-2 B0198.3 tpa-1 ppk-3 gcy-19 pmk-1 gcy-20 ddx-46 F44E5.4
Y54G11A.3 strd-1 F11G11.13 gcy-4 smc-4 unc-22 F23C8.7 nsy-1 wht-5 twnk-1 hsp-110 magu-4 ippk-1 gskl-1 pgp-11 unc-51 T11F8.4 F09G2.1 rad-54.L2 mspn-1 ppk-2 mut-14 jnk-1 mrp-8 mrp-1
F52B5.2 hel-1 gcy-12 tat-4 ZC373.3 W04B5.5 haf-7 mcm-3 Y71F9AL.2 wee-1.3 riok-1 sek-3 gcy-17 let-502 T19D12.5 B0001.4 F33D11.7 gcy-3 chd-7 ssl-1 sek-5 wars-1 C24H12.4 mrp-4 W09C3.1
kin-19 msh-6 mkk-4 C36B7.2 chl-1 mes-1 pct-1 prk-2 hum-1 gcy-21 E02H4.6 pnk-4 hum-7 pqn-15 mcm-6 lonp-2 T14G8.3 wht-3 kin-36 F53H4.6 ddr-1 dnj-19 W02H5.8 dog-1 F59E12.15
unc-43 sek-6 sek-1 F47F2.1 rad-51 plk-1 rfc-4 suca-1 R05H5.4 argk-1 isw-1 pgp-13 nubp-1 nipi-4 F56F11.4 sams-4 tag-344 pkc-3 cdk-5 wht-8 F11F1.1 vrk-1 kin-9 ced-7 snn-1
hum-5 W03G9.5 qns-1 dapk-1 qars-1 gcy-6 svh-2 ZC581.2 spk-1 ddr-2 W10C8.5 dhc-1 R09D1.13 cgh-1 gck-1 myo-3 mca-3 plk-3 sel-15 cel-1 rpt-2 C04G2.10 F25F2.1 C16A11.10 fars-3
gcy-28 R02C2.1 mlck-1 let-418 D2024.1 Y65B4A.9 catp-1 B0218.5 nars-1 C38C3.4 lit-1 scd-2 klp-19 gss-1 smc-3 T05C12.1 heri-1 pgp-2 klp-17 T05A12.4 abt-2 hxk-3 F19B6.1 F07A11.5 pyc-1
spe-15 T28F3.5 pod-2 C55C3.4 pmk-3 chk-2 pig-1 H12I13.1 grk-2 cdkl-1 cct-1 prx-1 B0252.1 Y47G6A.5 kin-1 pyr-1 drl-1 hasp-1 rpt-1 wts-1 nekl-1 ZK673.2 C27D6.11 kin-21 pgp-14
tag-191 cst-1 figl-1 par-4 Y54E2A.4 M7.7 lin-45 magu-1 drh-3 F38E1.3 helq-1 rpt-6 pdk-1 pmk-2 old-1 ttbk-4 F28C10.3 T05C3.2 haf-6 cdk-2 K06H7.8 zyg-1 zak-1 stc-1 prpf-4
H05L14.1 chd-1 C56C10.6 catp-5 ola-1 cct-4 ddx-27 F40F8.1 gars-1 rfc-2 mpk-2 bub-1 air-1 hmt-1 hum-2 R06A10.4 hsp-1 kgb-1 dars-2 myo-5 ZC487.1 catp-6 tat-6 C55B7.10 pkc-2
ddx-35 pnk-1 hpk-1 aak-1 gcy-25 W03A5.1 F31E3.2 glp-4 cct-6 rsks-1 rpt-5 grk-1 kin-26 Y38H8A.4 atp-2 D2045.7 cdk-11.1 ZK524.4 R13H9.6 par-1 F35C11.3 xpb-1 src-1 tat-1 mcm-4
sid-3 rskd-1 M03C11.1 hsp-6 air-2 dyf-18 ears-2 rfc-1 rpt-4 csnk-1 Y43D4A.6 mlh-1 tat-5 C05C12.1 ZC581.9 glh-4 pkc-1 kin-16 C25A8.5 F38B2.4 seld-1 C26D10.4 cct-7 unc-89 ZK354.2
kin-18 K07E3.4 cct-3 hars-1 T23H2.3 rskn-1 klp-12 C28H8.3 F38E11.6 wht-2 pak-1 R09D1.12 xnp-1 hsp-4 ruvb-1 gcy-29 abtm-1 haf-2 daf-1 smrd-1 mbk-1 cdk-12 wrn-1 F26E4.5 mog-4
R151.1 rfs-1 K09C6.2 M04C3.2 C03B1.5 ythc-2 ddx-23 pgp-9 K02F3.12 F59A6.4 M04C3.1 kin-30 tbck-1 gcy-9 sacy-1 cct-5 C14A4.13 sams-5 C03C10.2 R04A9.7 yars-1 mog-5 cmk-1 ver-1 Y111B2A.1
F36H12.9 myo-6 F54H5.2 lex-1 prx-10 lonp-1 lars-1 akt-2 pgp-6 rha-1 ruvb-2 let-355 rad-54.B riok-3 che-3 smc-6 hum-8 M176.9 T15B12.2 let-754 ver-4 cars-1 klp-15 catp-7 mek-5
mom-4 cdc-7 Y43F8B.15 nekl-4 Y48B6A.10 gcy-22 ZK596.2 spe-8 him-14 pgp-5 chkr-2 top-2 W01B6.5 C44H4.6 abl-1 Y39G8C.2 gck-2 pcca-1 akt-1 mca-1 kin-5 T07F12.4 gcy-14 bcs-1 daf-4
mrck-1 mrp-5 vbh-1 magu-2 vha-12 wht-4 magi-1 pgp-7 dnj-10 Y50D4B.6 klp-7 C34F11.5 Y106G6E.1 wht-7 R05D3.12 Y65B4A.8 flr-4 ttll-9 mrp-3 alh-13 chd-3 cat-6 Y38E10A.8 T21C9.6 gck-3
cct-8 klp-3 F39F10.2 hasp-2 src-2 K09B11.5 max-2 catp-2 T24D5.4 mlk-1 B0207.7 C46F11.4 pgp-4 haf-3 ddx-19 aars-2 unc-116 mtk-1 egl-15 C28A5.6 inf-1 rpt-3 gcn-2 F16B12.7 ZC581.7
wht-6 mak-1 W06F12.3 Y73B6A.1 egl-4 F11E6.8 smg-2 mtr-4 sars-2 klp-13 catp-8 C08F8.2 T06C10.3 tor-1 Y94H6A.5 C01C4.3 mel-46 Y105C5A.24 nimk-1 kgb-2 pfkb-1.2 gcy-5 F53C3.1 C27D8.1 prk-1
pfk-1.1 gcy-11 vps-4 kin-29 ttbk-2.2 F59F5.3 klp-11 W04G5.10 haf-1 ttn-1 Y22D7AL.10 ark-1 cdk-4

Genes annotated directly: enables, IEA; IBA (18):
abcf-2, lig-4, abcf-1, pmp-4, E02H1.6, abce-1, pmp-5, pmp-3, K07A3.3, D2030.2, abcf-3, hsp-75, pmp-1, rnr-1, atp-1, pmp-2, hsp-90, enpl-1

Shown not to apply (2):
- acox-3 (Acyl-coenzyme A oxidase acox-3): enables, IDA PMID:27551084
- xol-1 (XO lethal protein 1): enables, IDA PMID:12672694

Complexes and other annotated entities (3):
- BAF chromatin remodeling complex: enables, NAS PMID:23457234
- Cyclin K-CDK12 complex: enables, NAS PMID:23903194
- PBAF chromatin remodeling complex: enables, NAS PMID:24421384

GO term: ATP binding
Binding to ATP, adenosine 5'-triphosphate, a universally important coenzyme and enzyme regulator.
Identifier: GO:0005524
Synonyms: Mg-ATP binding; MgATP binding
Parent terms: is a adenyl ribonucleotide binding; is a purine ribonucleoside triphosphate binding; is a anion binding
